negative regulation of female receptivity, post-mating
Drosophila melanogaster, Gene Ontology annotations

Any process that stops, prevents or reduces the receptiveness of a female to male advances subsequent to mating.

Identifier: GO:0045434
Synonyms: down regulation of female receptivity, post-mating; down-regulation of female receptivity, post-mating; downregulation of female receptivity, post-mating
Parent terms: is a negative regulation of female receptivity; is a regulation of female receptivity, post-mating
Aspect: biological process
Evidence codes: IMP mutant phenotype; NAS non-traceable author statement

Genes annotated directly (16):
- frma (fra mauro): involved in, IMP PMID:24453993
- Esp (Epidermal stripes and patches): involved in, IMP PMID:24453993
- Acp32CD (Accessory gland protein 32CD): involved in, NAS PMID:9474779
- SPR (Sex peptide receptor): involved in, IMP PMID:18066048
- Sems (Seminase): involved in, IMP PMID:22253601
- hdly (hadley): involved in, IMP PMID:24453993
- Acp36DE (Accessory gland protein 36DE): involved in, NAS PMID:9474779
- antr (antares): involved in, IMP PMID:24453993
- EbpII (Ejaculatory bulb protein II): involved in, IMP PMID:19800888
- Dup99B (Ductus ejaculatorius peptide 99B): involved in, IMP PMID:11846801
- SP (Sex Peptide): involved in, IMP PMID:12893873; IMP PMID:12897240
- intr (intrepid): involved in, IMP PMID:24453993
- Acp33A (Accessory gland-specific peptide 33A): involved in, NAS PMID:9474779
- aqrs (aquarius): involved in, IMP PMID:24453993
- Acp98AB (Accessory gland protein 98AB): involved in, NAS PMID:9474779
- egh (egghead): involved in, IMP PMID:16979554
